GO term: sulfate assimilation
Species: Saccharomyces cerevisiae S288C
Database: Gene Ontology annotations
Description: The pathways by which inorganic sulfate is processed and incorporated into sulfated compounds.
Identifier: GO:0000103
Synonyms: sulphate assimilation
Parent terms: is a sulfur compound metabolic process
Aspect: biological process
Evidence codes: IBA biological aspect of ancestor; IDA direct assay; IEA electronic annotation; IGI genetic interaction; IMP mutant phenotype; NAS non-traceable author statement; RCA reviewed computational analysis

Genes annotated directly (11):
- HSU1 (cystathionine gamma-synthase): involved in, IMP PMID:36455053
- MET1 (uroporphyrinogen-III C-methyltransferase): involved in, IEA
- MET10 (sulfite reductase subunit alpha): involved in, IMP PMID:19236486; NAS PMID:6751400; IMP PMID:7928966; RCA
- MET14 (adenylyl-sulfate kinase): involved in, IMP PMID:197388; IEA; IBA; RCA
- MET16 (phosphoadenylyl-sulfate reductase (thioredoxin)): involved in, IMP PMID:197388; IDA PMID:3060034; RCA
- MET17 (bifunctional cysteine synthase/O-acetylhomoserine aminocarboxypropyltransferase MET17): involved in, IMP PMID:36455053
- MET22 (3'(2'),5'-bisphosphate nucleotidase): involved in, IMP PMID:8910555; IBA; IEA
- MET3 (sulfate adenylyltransferase): involved in, IMP PMID:197388; IEA; RCA
- MET5 (sulfite reductase (NADPH) subunit beta): involved in, IMP PMID:19236486; NAS PMID:6751400; IBA; IEA; 1 more
- MET8 (bifunctional precorrin-2 dehydrogenase/sirohydrochlorin ferrochelatase MET8): involved in, IMP PMID:10051442
- TRX2 (thioredoxin TRX2): involved in, IGI with TRX1 PMID:2026619

Complexes and other annotated entities (1):
- Sulfite reductase complex (NADPH): involved in, NAS PMID:6751400; RCA
